GO term: RNA endonuclease activity
Species: Mus musculus
Database: Gene Ontology annotations
Description: Catalysis of the cleavage of ester linkages within ribonucleic acid by creating internal breaks.
Identifier: GO:0004521
Synonyms: endoribonuclease activity
Parent terms: is a endonuclease activity; is a RNA nuclease activity
Child terms with annotated genes: ribonuclease MRP activity (3); tRNA-intron lyase activity (2); ribonuclease A activity (3); RNA endonuclease activity producing 5'-phosphomonoesters, hydrolytic mechanism (45); RNA endonuclease activity producing 3'-phosphomonoesters, hydrolytic mechanism (1); ribonuclease T2 activity (2)
Aspect: molecular function
Evidence codes: IBA biological aspect of ancestor; IDA direct assay; IEA electronic annotation; IMP mutant phenotype; ISO sequence orthology; ISS sequence or structural similarity

Genes annotated directly (23):
- Ago3 (argonaute RISC catalytic subunit 3): enables, ISS; IBA; IEA; ISO
- Ern1 (endoplasmic reticulum to nucleus signalling 1): enables, IDA PMID:15601821; IDA PMID:25164867; IEA; IBA; 1 more
- Mblac1 (metallo-beta-lactamase domain containing 1): enables, ISS; IEA; ISO
- Tsnax (translin-associated factor X): enables, ISS; IBA; IEA; ISO
- Slfn8 (schlafen 8): enables, IDA PMID:29563550; ISO
- Drosha (drosha, ribonuclease type III): enables, IDA PMID:20424607; IEA
- Piwil2 (piwi-like RNA-mediated gene silencing 2): enables, IMP PMID:22020280; IMP PMID:23706823; IDA PMID:28633017; IBA
- Snd1 (staphylococcal nuclease and tudor domain containing 1): enables, IBA; IEA; ISO
- Nob1 (NIN1/RPN12 binding protein 1 homolog): enables, IEA; IBA; ISO
- Ints11 (integrator complex subunit 11): enables, IDA PMID:36309014; IBA; IEA; ISO
- Lactb2 (lactamase, beta 2): enables, ISS; IBA; IEA; ISO
- Cpsf3 (cleavage and polyadenylation specificity factor 3): enables, IDA PMID:18955505; IBA; IEA; ISO
- Ago2 (argonaute RISC catalytic subunit 2): enables, IDA PMID:20424607; IBA; IEA; ISO
- Rnasek (ribonuclease, RNase K): enables, IEA; ISS; ISO
- Zc3h12a (zinc finger CCCH type containing 12A): enables, IDA PMID:22055188; IDA PMID:26000482; IDA PMID:26255671; IBA
- Piwil1 (piwi-like RNA-mediated gene silencing 1): enables, IMP PMID:22121019; IMP PMID:25582079; IBA
- Ybey (ybeY metallopeptidase): enables, IEA; ISO
- Slfn14 (schlafen 14): enables, IDA PMID:25996083; IBA; IEA; ISO
- Smg6 (SMG6 nonsense mediated mRNA decay factor): enables, ISS; IEA; ISO
- Endou (endonuclease, polyU-specific): enables, IEA; ISS; IBA; ISO
- Ern2 (endoplasmic reticulum to nucleus signalling 2): enables, IEA; IBA
- Ankzf1 (ankyrin repeat and zinc finger domain containing 1): enables, ISS; ISO
- Fastkd5 (FAST kinase domains 5): enables, ISS; IEA; ISO

Genes annotated directly: enables, IBA (13):
Ago4 Endog Exog Khnyn Las1l Nynrin Rcl1 Rnaset2a Rnaset2b Swt1 Zc3h12b Zc3h12c Zc3h12d

Genes annotated directly: enables, ISO (4):
Apex1, Ppp1r8, Dicer1, Slfn9

Shown not to apply (1):
- Piwil4 (piwi-like RNA-mediated gene silencing 4): enables, IMP PMID:22020280

Further genes annotated to more specific terms (47):
Fen1, Elac2, Rpp25, Rnaseh1, Gm24687, Rprl3, Prorp, Tsen34, Ear4, Pop5, Gm26174, Gm22811, Pld6, Gm25694, Endov, Rpp30, Nudt16, Rpp38, Gm26464, Rnase2b, Gm24943, Tsen2, Rnase1, Nudt12, Mrpl44,
Rmrp, Rpp40, Rpp14, Gm23984, Pop4, Dbr1, Rpph1, Gm26351, Gm25661, Gm22902, Pop1, Rpp21, Gm25043, Gm24885, Rida, Elac1, Pop7, Rprl2, Rnaseh2a, Nudt16l2, Gm23916, Gm25863
